# MP_INCREASED_CIRCULATING_FERRITIN_LEVEL

Organism: Mus musculus
Source: MSigDB 2026.2.Mm, Mammalian Phenotype Ontology

elevated concentration in the blood of ferritin, a ubiquitous intracellular protein that stores iron and releases it in a controlled fashion; some ferritin is also found in the blood and is measured in tests for overall iron levels, anemia and chronic diseases

Members (12):
Cp Cpox Foxp2 Fth1 Hamp Hmox1 Il18bp Ireb2 Prkab1 Slc40a1 Slc48a1 Tfr2

Exact source: MP:0011890
